Organism: Mus musculus
Source: miEAA, GO Annotations indirect mature

microRNAs (27):
mmu-miR-16-5p, mmu-miR-1906, mmu-miR-322-5p, mmu-miR-497a-5p, mmu-miR-1968-5p, mmu-miR-883a-5p, mmu-miR-1960, mmu-miR-148b-3p, mmu-miR-195a-5p, mmu-miR-761, mmu-miR-362-3p, mmu-miR-152-3p, mmu-miR-5113, mmu-miR-20a-5p, mmu-miR-1190, mmu-miR-15b-5p, mmu-miR-329-3p, mmu-miR-1907, mmu-miR-148a-3p, mmu-miR-687, mmu-miR-677-5p, mmu-miR-1894-5p, mmu-miR-15a-5p, mmu-miR-214-3p, mmu-miR-3090-3p,
mmu-miR-155-5p, mmu-miR-17-5p

microRNA set: negative regulation of lipid transport (GO:0032369)
